Organism: Homo sapiens
Source: SMPDB, Enrichment Map gene sets

Genes (8):
GNB1 NFKB1 GNG2 GNAQ PLCB1 ITPR1 HRH1 PRKCB

Pathway: Dimetindene H1-Antihistamine Action
Identifier: SMP0057582
